Disease: laryngeal carcinoma
Species: Xenopus laevis
Database: Alliance of Genome Resources disease annotations
Description: A larynx cancer that has material basis in epithelial cells.
Identifier: DOID:2600
Synonyms: carcinoma of larynx
Parent terms: is a larynx cancer; is a carcinoma
Child terms with annotated genes: laryngeal squamous cell carcinoma (39)
Evidence codes: IEA electronic annotation

Associated genes (16):
- ackr3.L (atypical chemokine receptor 3 L homeolog): marker via orthology, IEA based on ACKR3 (Hsa)
- ackr3.S (atypical chemokine receptor 3 S homeolog): marker via orthology, IEA based on ACKR3 (Hsa)
- cttn.L (cortactin L homeolog): marker via orthology, IEA based on CTTN (Hsa)
- cttn.S (cortactin S homeolog): marker via orthology, IEA based on CTTN (Hsa)
- cxcr4.L (C-X-C motif chemokine receptor 4 L homeolog): marker via orthology, IEA based on CXCR4 (Hsa)
- cxcr4.S (C-X-C motif chemokine receptor 4 S homeolog): marker via orthology, IEA based on CXCR4 (Hsa)
- kmt2c.L (lysine methyltransferase 2C L homeolog): marker via orthology, IEA based on KMT2C (Hsa)
- kmt2c.S (lysine methyltransferase 2C S homeolog): marker via orthology, IEA based on KMT2C (Hsa)
- socs1.L (suppressor of cytokine signaling 1 L homeolog): marker via orthology, IEA based on SOCS1 (Hsa)
- socs1.S (suppressor of cytokine signaling 1 S homeolog): marker via orthology, IEA based on SOCS1 (Hsa)
- traf6.L (TNF receptor associated factor 6 L homeolog): marker via orthology, IEA based on TRAF6 (Hsa)
- traf6.S (TNF receptor associated factor 6 S homeolog): marker via orthology, IEA based on TRAF6 (Hsa)
- ubr5.L (ubiquitin protein ligase E3 component n-recognin 5 L homeolog): marker via orthology, IEA based on UBR5 (Hsa)
- ubr5.S (ubiquitin protein ligase E3 component n-recognin 5 S homeolog): marker via orthology, IEA based on UBR5 (Hsa)
- xrcc1.L (X-ray repair complementing defective repair in Chinese hamster cells 1 L homeolog): implicated via orthology, IEA based on XRCC1 (Hsa)
- xrcc1.S (X-ray repair complementing defective repair in Chinese hamster cells 1 S homeolog): implicated via orthology, IEA based on XRCC1 (Hsa)

Further genes annotated to more specific terms (37):
- ada.2.S (adenosine deaminase, gene 2 S homeolog)
- ada.L (adenosine deaminase L homeolog)
- ada.S (adenosine deaminase S homeolog)
- cat.2.L (catalase, gene 2 L homeolog)
- cat.2.S (catalase, gene 2 S homeolog)
- cat.3.L (catalase, gene 3 L homeolog)
- cat.3.S (catalase, gene 3 S homeolog)
- cat.L (catalase, gene 1 L homeolog)
- cdc73.L (cell division cycle 73 L homeolog)
- cdc73.S (cell division cycle 73 S homeolog)
- cdkn1a.L (cyclin-dependent kinase inhibitor 1A L homeolog)
- cdkn1a.S (cyclin-dependent kinase inhibitor 1A S homeolog)
- egfr.L (epidermal growth factor receptor L homeolog)
- egfr.S (epidermal growth factor receptor S homeolog)
- erbb2.L (erb-b2 receptor tyrosine kinase 2 L homeolog)
- erbb2.S (erb-b2 receptor tyrosine kinase 2 S homeolog)
- erbb3.L (erb-b2 receptor tyrosine kinase 3 L homeolog)
- erbb3.S (erb-b2 receptor tyrosine kinase 3 S homeolog)
- erbb4.L (erb-b2 receptor tyrosine kinase 4 L homeolog)
- erbb4.S (erb-b2 receptor tyrosine kinase 4 S homeolog)
- foxl2.L (forkhead box L2 L homeolog)
- foxl2.S (forkhead box L2 S homeolog)
- gpx1.L (glutathione peroxidase 1 L homeolog)
- gpx1.S (glutathione peroxidase 1 S homeolog)
- map2k4.L (mitogen-activated protein kinase kinase 4 L homeolog)
- map2k4.S (mitogen-activated protein kinase kinase 4 S homeolog)
- mlh1.S (mutL homolog 1 S homeolog)
- mmp2.S (matrix metallopeptidase 2 S homeolog)
- msh2.L (mutS homolog 2 L homeolog)
- plcg1.L (phospholipase C gamma 1 L homeolog)
- plcg1.S (phospholipase C gamma 1 S homeolog)
- ptger2.L (prostaglandin E receptor 2 L homeolog)
- ptger2.S (prostaglandin E receptor 2 S homeolog)
- rela.L (RELA proto-oncogene, NF-kB subunit L homeolog)
- rela.S (RELA proto-oncogene, NF-kB subunit S homeolog)
- xdh.L (xanthine dehydrogenase L homeolog)
- xdh.S (xanthine dehydrogenase S homeolog)
